# Maprotiline

Organism: Homo sapiens
Source: Harmonizome dataset DrugBank Drug Targets
Set type: drug
Association: protein-drug associations by manual literature curation
Measurement: association by literature curation

Genes (18):
- HRH1 (histamine receptor H1)
- SLC6A2 (solute carrier family 6 member 2)
- CHRM2 (cholinergic receptor muscarinic 2)
- ADRA1A (adrenoceptor alpha 1A)
- CHRM1 (cholinergic receptor muscarinic 1)
- DRD2 (dopamine receptor D2)
- ADRA2A (adrenoceptor alpha 2A)
- ADRA1B (adrenoceptor alpha 1B)
- CHRM5 (cholinergic receptor muscarinic 5)
- ADRA2C (adrenoceptor alpha 2C)
- ADRA1D (adrenoceptor alpha 1D)
- ADRA2B (adrenoceptor alpha 2B)
- HTR7 (5-hydroxytryptamine receptor 7)
- HTR2C (5-hydroxytryptamine receptor 2C)
- CHRM3 (cholinergic receptor muscarinic 3)
- HTR2A (5-hydroxytryptamine receptor 2A)
- CHRM4 (cholinergic receptor muscarinic 4)
- ORM1 (orosomucoid 1)

Link: http://www.drugbank.ca/drugs/DB00934
